response to ischemia
Danio rerio, Gene Ontology annotations

Any process that results in a change in state or activity of an organism (in terms of movement, secretion, enzyme production, gene expression, etc.) as a result of a inadequate blood supply.

Identifier: GO:0002931
Parent terms: is a response to stress
Aspect: biological process
Evidence codes: ISS sequence or structural similarity

Genes annotated directly (2):
- cpeb4a (cytoplasmic polyadenylation element binding protein 4a): involved in, ISS
- popdc1 (popeye domain cAMP effector 1): involved in, ISS
